Relations of Homo sapiens CGNL1 in MSigDB transcription factor motif sets, through Pathway Commons

CGNL1 has its expression controlled by CEBPA; LEF1.